# mitogen-activated protein kinase kinase binding

Organism: Homo sapiens
Source: Harmonizome dataset GO Molecular Function Annotations 2023
Set type: molecular function
Association: gene-molecular function associations from curated gene annotations
Measurement: association by literature curation

Interacting selectively and non-covalently with a mitogen-activated protein kinase kinase, any protein that can phosphorylate a MAP kinase. (Gene Ontology, GO_0031434)

Genes (7):
PIN1 TRIB3 TRIB1 TAOK2 TRIB2 ACE DAB2IP

Link: http://amigo.geneontology.org/amigo/term/GO:0031434
